Cutaneous fibrous histiocytoma
Homo sapiens, Enrichr library Jensen DISEASES

Set type: genes associated with a disease
Resource: http://diseases.jensenlab.org/

Genes (15):
HAVCR1, S100A9, CD68, LAMTOR1, PDGFB, SERPINA3, FOXO4, CREB3L2, CD34, LYZ, CLEC2A, B3GAT1, CD163, COL1A1, MMP11
